ICD10:E744
Homo sapiens, DISEASES (Jensen lab), knowledge channel; confidence from 1 to 5

Genes annotated directly: confidence 5, MedlinePlus (6):
PDHX, PDP1, PDHA1, DLAT, PDHB, PC
